Set: PMC8444148-NIHMS1529754-supplement-1529754 Tab S2.xlsx-upregulated In ATF4OE txt-RNA-seq Of C3 ATF4 OE And C3 Neurons ATF4
Species: Homo sapiens
Database: Enrichr library Rummagene transcription factors
Study: PMC8444148
Set type: gene sets mined from supplementary tables of open-access papers
Resource: https://rummagene.com/

Genes (1250):
A2M, AADAT, ABCA5, ABLIM3, ABRACL, ACAT2, ACBD7, ACCS, ACKR3, ACTC1, ACTL6B, ACTN2, ACVR2A, ACVR2B, ADAM22, ADAP1, ADARB2, ADCY1, ADCY5, ADGRA1, ADGRB1, ADGRB3, ADGRV1, ADORA1, ADRA1A,
ADRA1B, ADRA2A, ADRA2C, AFF2, AGAP2, AHRR, AIF1L, AKAP5, AKR1C1, AKR1C2, AKR1C3, AKR1C4, ALDOC, ALK, AMBN, AMER2, AMER3, AMIGO2, ANK3, ANKRD13B, ANKRD34B, ANKRD45, ANKRD55, ANLN, APBA1,
ARAP3, ARC, ARG2, ARHGAP11A, ARHGAP33, ARHGAP36, ARHGDIG, ARL3, ARRB1, ARX, ASCL1, ASF1B, ASIC1, ASPHD1, ASPM, ASTN1, ATCAY, ATP1B3, ATP2B3, ATP6V0A4, ATP8A2, ATRNL1, AURKA, AURKB, AVPR1B,
B3GALT2, B3GALT4, B3GAT1, B3GAT2, B4GALNT1, BCHE, BCL11A, BCL11B, BCL2L1, BEGAIN, BEND4, BEND5, BHLHE22, BHLHE23, BICD1, BICDL1, BLM, BMP3, BORA, BRINP1, BRINP2, BRINP3, BRS3, BTF3L4, BUB1,
BUB1B, BZW2, C1QL2, C1QL3, C2CD4C, CA10, CACNA1B, CACNA1I, CACNA2D3, CACNG1, CACNG5, CADM1, CADM2, CALB1, CALB2, CALN1, CALY, CAMK1G, CAMK2A, CAMK2N1, CAMK4, CAMKV, CAPN6, CARHSP1, CARMIL2,
CASQ1, CAT, CBFA2T3, CBLN2, CBX8, CCDC152, CCDC184, CCDC71L, CCDC85A, CCKAR, CCKBR, CCNA1, CCNA2, CCNB1, CCNB2, CCND2, CCSAP, CCSER1, CD200, CD82, CDC20, CDC25A, CDC25C, CDC42, CDC45,
CDC7, CDCA2, CDCA5, CDCA7, CDCA7L, CDCA8, CDH22, CDH7, CDHR1, CDHR2, CDK1, CDK5R1, CDK5R2, CDKN2C, CDKN2D, CDT1, CDYL2, CEBPZOS, CELF3, CELF4, CELF5, CELF6, CELSR3, CEND1, CENPE,
CENPF, CENPH, CENPN, CENPV, CEP55, CEP85, CFAP91, CFC1, CFC1B, CFD, CGREF1, CHGB, CHL1, CHN1, CHRM1, CHRM2, CHRNA4, CHRNB2, CHST1, CHST8, CIBAR2, CKAP2L, CKB, CKMT1A, CKMT1B,
CKS2, CLMP, CLVS2, CNGB1, CNPY1, CNTNAP2, CNTNAP5, COMMD6, COMTD1, CORO1A, CORO2A, CPEB3, CPLX1, CPLX2, CPNE7, CREB5, CREG2, CRH, CRHR1, CRYGA, CSMD1, CSMD3, CTSF, CTTNBP2, CYGB,
CYP4X1, CYSLTR2, DAB1, DAO, DCLK3, DDX3Y, DEPDC1, DEPDC1B, DERL3, DHCR24, DHCR7, DIRAS1, DIRAS2, DIXDC1, DLG2, DLGAP1, DLGAP2, DLGAP3, DLGAP5, DLK1, DLX1, DLX2, DLX5, DLX6, DMRTA2,
DMTN, DNAH2, DNAH9, DNAI1, DNAJC12, DNAJC6, DNER, DNM1, DNM3, DOC2B, DOK4, DOLPP1, DPF1, DPYD, DSCAML1, DTL, DTNBP1, DTX1, DUSP2, DUSP4, DUSP8, DUSP9, DYDC2, DYNC1I1, E2F1,
E2F2, E2F8, ECEL1, ECT2, EEPD1, EFNA1, EFNA3, EGF, EGR3, EIF1AX, EIF1AY, ELAPOR1, ELAVL2, ELAVL3, ELAVL4, ELFN2, ELMOD1, ELOVL2, ELOVL6, EMX1, EMX2, EOMES, EPHA5, EPHA8, EPS8L1,
EPX, ERC2, ETFB, ETV1, EXOSC5, F3, FABP5, FABP5P3, FABP7, FADS1, FAIM2, FAM107B, FAM110A, FAM131B, FAM131C, FAM13C, FAM149A, FAM163B, FAM181B, FAM219A, FAM222A, FAM241B, FAM78B, FAM81A, FAXC,
FBLN1, FBXL16, FBXO41, FBXO48, FDFT1, FEZF1, FEZF2, FGD3, FGF14, FGF19, FGF23, FGF3, FGF9, FGFBP3, FGFR3, FIGN, FLT4, FNDC11, FNDC9, FOXD2, FOXG1, FOXM1, FOXN4, FOXO6, FOXP2,
FPGT-TNNI3K, FRAT1, FRMD4B, FRY, FSD1L, FUT9, FXYD2, FXYD6, FXYD6P3, FXYD7, FZD8, FZD9, G0S2, GABBR2, GABRA1, GABRA2, GABRA3, GABRA4, GABRA5, GABRB1, GABRB2, GABRG1, GABRG2, GAD1, GAD2,
GAL3ST4, GALNT13, GALNT9, GALNTL6, GCK, GDAP1L1, GDF9, GDPD1, GFY, GHRH, GJD2, GLCCI1, GLRA3, GMIP, GNAO1, GNG3, GNG4, GNG8, GNRH1, GNRHR, GOLGA7B, GPC1, GPC2, GPC5, GPM6A,
GPR12, GPR137C, GPR21, GPR22, GPR26, GPR39, GPR45, GPR50, GPR85, GPR88, GPRIN1, GPRIN2, GPSM1, GRB14, GREM2, GRIA1, GRIA2, GRIA3, GRID1, GRIK1, GRIK2, GRIK3, GRIN1, GRIN2B, GRIN2D,
GRIN3A, GRIP2, GRK3, GRK5, GRM2, GRM4, GRM5, GRP, GSTM3, GSX2, GTSE1, H1-10, H1-2, H2AJ, H2BC5, HAPLN2, HAS2, HASPIN, HBQ1, HCN1, HCN2, HCN3, HCN4, HCRTR2, HDAC9,
HDGFL3, HECW1, HERC3, HES5, HES7, HGFAC, HHIPL1, HIP1R, HJURP, HMGA1, HMGA2, HMGB2, HMGCR, HMGCS1, HMX2, HMX3, HNRNPR, HPCA, HPCAL4, HPGD, HRH3, HS6ST2, HS6ST3, HSBP1L1, HTR2A,
ID4, IGDCC3, IGSF21, IGSF9, IL1RAPL2, IL33, INA, INPP5J, INSIG1, INSM2, INSRR, INSYN1, IPCEF1, IQGAP3, ISL1, ISLR2, ITGBL1, JAG2, JAKMIP1, JAKMIP3, JPH1, JPT1, KANK4, KCNA1, KCNA3,
KCNA4, KCNA5, KCNAB1, KCNAB2, KCNAB3, KCNB2, KCNC1, KCNC2, KCND2, KCNF1, KCNH3, KCNH4, KCNH5, KCNH7, KCNIP1, KCNIP4, KCNJ10, KCNJ3, KCNJ9, KCNK2, KCNK9, KCNMB2, KCNN1, KCNQ2, KCNQ3,
KCNV1, KCTD8, KDM5D, KDR, KEL, KHDC3L, KHDRBS3, KIAA0319, KIF11, KIF14, KIF17, KIF18A, KIF18B, KIF20A, KIF21B, KIF23, KIF26A, KIF2C, KIF3A, KIF3C, KIF4A, KIF4B, KIFC1, KIT, KLHL1,
KLHL10, KLHL2, KLHL35, KLHL7, KSR2, L1CAM, LAMB3, LBH, LCOR, LCORL, LDLR, LEF1, LGI2, LHFPL3, LHFPL4, LHX2, LHX5, LHX6, LHX8, LHX9, LIMD2, LIN28B, LIN9, LINC02210-CRHR1, LINGO3,
LIPG, LIX1, LMNB1, LMO1, LMO2, LMO3, LMO4, LMTK3, LRP2, LRRC10B, LRRC20, LRRC26, LRRC3B, LRRC49, LRRC61, LRRC7, LRRCC1, LRRTM2, LRRTM3, LRTM2, LSAMP, LST1, LTBP4, LUZP2, LYPD3,
LZTS1, MAD2L1, MAP2K6, MAPK12, MAPK4, MAPRE2, MAPT, MARCHF4, MAST1, MATK, MAZ, MB21D2, MC4R, MCHR1, MCM10, MDGA1, MDGA2, MED12, MEF2C, MELK, MESP1, MGAT4C, MIS18BP1, MKI67, MKRN3,
MLLT11, MMD, MMP15, MMP9, MN1, MND1, MOAP1, MOB3B, MORN3, MOXD1, MPP3, MPPED1, MPPED2, MRFAP1, MRFAP1L1, MRI1, MSMO1, MTCL3, MTUS2, MVD, MXD3, MYBL2, MYCL, MYCLP1, MYCN,
MYO3A, MYT1, MZT2A, MZT2B, NAV3, NCAM2, NCAN, NCAPG, NCAPH, NDC80, NDP, NDST3, NDST4, NEDD4L, NEGR1, NEIL3, NEK2, NETO1, NEURL1, NEUROD1, NEUROD2, NEUROD4, NEUROD6, NEUROG1, NEUROG2,
NEUROG3, NEXMIF, NGB, NHLH1, NHLH2, NKAIN1, NKAIN2, NKX2-1, NKX2-2, NKX2-3, NKX6-2, NLGN4X, NLGN4Y, NOL4, NOS2, NOVA1, NOXO1, NPAS1, NPTXR, NPY, NPY1R, NR2E1, NR5A1, NRARP, NRG1,
NRGN, NRN1, NRP2, NRSN1, NRXN1, NRXN3, NSD1, NSG1, NSG2, NT5DC2, NTM, NTN4, NTNG1, NTS, NTSR1, NUF2, NUTM2A, NUTM2B, NUTM2D, NUTM2E, NUTM2F, NUTM2G, NWD2, NXPH1, NXPH2,
NXPH3, NYAP1, NYAP2, OBSCN, OIP5, OLA1, OLIG2, OPCML, OPRL1, ORC1, OTOF, OTP, P2RY1, PABPC1L2B, PACC1, PACSIN1, PAFAH1B3, PAIP2B, PAK5, PALM3, PANX2, PAPPA2, PAQR9, PAX5, PBK,
PCDH10, PCDH17, PCDHB15, PCDHB5, PCDHB6, PCDHGA10, PCDHGA11, PCDHGA12, PCDHGA4, PCDHGA7, PCDHGA8, PCDHGB1, PCDHGB4, PCDHGB8P, PCDHGC4, PCP4L1, PCSK1, PCSK2, PDE2A, PDE3B, PDE4A, PDE5A, PDE6C, PDGFRA, PDIA2,
PDZD4, PDZRN4, PEG10, PEX5L, PGAP1, PGM2L1, PHACTR1, PHF14, PHF19, PHF21B, PHLPP1, PHYHIPL, PI15, PID1, PIMREG, PKIA, PKMYT1, PLA2G3, PLCXD2, PLCXD3, PLEKHO1, PLK4, PLPPR1, PLPPR4, PLPPR5,
PLXNA4, PMP2, PNMA6E, PNMA6F, PNOC, PNPLA3, POC1A, POLQ, POU2F2, POU3F3, PPFIA2, PPIP5K2, PPM1K, PPP1R16B, PRC1, PRDM12, PRKACB, PRKAR2B, PRKD1, PROKR2, PROSER2, PRR11, PRR36, PRRG3, PRRT4,
PRSS56, PSD, PSD2, PTCH1, PTER, PTGFR, PTGIS, PTH2, PTPN5, PTPRD, PTPRN2, PTPRR, PTTG1, PTTG2, PTTG3P, QKI, RAB11FIP4, RAB15, RAB27B, RAB33A, RAB3A, RAB3C, RABGAP1L, RAC3, RACGAP1,
RAD51, RAD51AP2, RAD54L, RALYL, RAP1GAP, RAP1GAP2, RAPGEF5, RASA4, RASA4B, RASGEF1A, RASGEF1C, RASGRF1, RASGRP1, RAX, RCAN2, RCOR2, RELN, REM2, RET, RFPL1, RFPL2, RFPL3, RFPL4A, RFPL4AL1, RFTN1,
RGS17, RGS2, RGS7, RGS7BP, RHOV, RIIAD1, RIMBP2, RIMKLA, RIMS1, RIPOR2, RMI1, RMI2, RNF122, RNF130, RNF152, ROBO2, RORB, RPA3, RPL28, RPL31, RPL39L, RPRM, RPS4X, RRM2, RS1,
RTKN2, RTL1, RTN4R, RTP1, RUFY2, RUMY1, RUMY2, RUMY3, RUMY4, RUNX1T1, RUSC1, RXRG, SACK1D, SALL1, SALL4, SAMD12, SAMD14, SAMD3, SAMSN1, SAPCD2, SBK1, SCARA3, SCG2, SCG3, SCG5,
SCGN, SCML4, SCN1A, SCN3A, SCN3B, SCN5A, SCN9A, SCRT2, SCUBE1, SEC11C, SEMA3A, SEMA3F, SEMA4A, SEMA7A, SEPTIN3, SERHL, SERHL2, SEZ6, SEZ6L, SFRP1, SFRP2, SGCZ, SGIP1, SGO1, SGSM1,
SH2B2, SH2D3C, SH2D7, SH3GL2, SH3GL3, SHB, SHD, SHF, SHH, SHISA2, SHISA6, SHISA7, SHISAL1, SHTN1, SIAH3, SIM1, SIRPA, SIRT4, SIX3, SLA, SLC12A5, SLC12A6, SLC16A7, SLC17A6, SLC17A7,
SLC1A1, SLC1A6, SLC22A7, SLC24A2, SLC25A24, SLC2A1, SLC2A6, SLC32A1, SLC38A4, SLC4A10, SLC4A4, SLC4A7, SLC6A1, SLC6A15, SLC6A17, SLC6A6, SLC6A7, SLC8A1, SLC8A2, SLCO1C1, SLCO4A1, SLCO5A1, SLF1, SLITRK1, SLITRK2,
SLITRK3, SLITRK6, SMC2, SMIM17, SMIM18, SMIM45, SMPD3, SMTNL1, SNCAIP, SNCB, SNTG2, SORBS2, SORCS1, SORD, SORL1, SOWAHA, SOX11, SOX12, SOX14, SOX15, SOX21, SOX3, SOX4, SOX5, SOX6,
SP8, SP9, SPAG11A, SPAG11B, SPAG5, SPDEF, SPECC1, SPHKAP, SPINT2, SPNS2, SPOCK1, SPOCK3, SPPL2C, SPR, SPSB4, SPTBN2, SQLE, SRC, SREBF2, SRMS, SRY, SST, SSTR1, ST18, ST6GAL2,
ST6GALNAC5, ST8SIA4, STARD4, STARD6, STC1, STMN1, STMN2, STMN4, STOML3, STX1A, STX1B, STXBP1, STXBP6, SULT4A1, SUSD4, SVBP, SVOP, SYCP2L, SYN1, SYN3, SYNDIG1L, SYNGR3, SYNPR, SYP, SYT1,
SYT10, SYT13, SYT16, SYT4, SYT5, SYT6, SYT7, TAC3, TAFA1, TANC2, TBL1X, TBL1Y, TBR1, TCEAL5, TCIM, TDRD12, TECTB, TENM1, TESMIN, TFAP2C, TGFA, TH, THSD4, THSD7B, TIFA,
TIGD3, TIPE1, TLCD3B, TLE2, TLE6, TLL1, TM6SF1, TMCC2, TMEFF2, TMEM121B, TMEM131L, TMEM132B, TMEM132C, TMEM132D, TMEM145, TMEM14A, TMEM151B, TMEM158, TMEM169, TMEM178A, TMEM196, TMEM213, TMEM229B, TMEM240, TMEM271,
TMEM35A, TMEM74, TMEM97, TMOD2, TMPRSS13, TMSB10, TMSB15A, TMSB4X, TMTC4, TNFRSF13C, TNFSF9, TNNI3K, TNNT1, TNR, TOP2A, TOX, TOX2, TP53I11, TPPP, TPX2, TRH, TRHDE, TRIB2, TRIM16, TRIM16L,
TRIM43, TRIM43B, TRIM49, TRIM49B, TRIM49C, TRIM49D1, TRIM49D2, TRIM51, TRIM51G, TRIM64, TRIM64B, TRIM64C, TRIM71, TRIM77, TROAP, TSPAN13, TSPAN2, TSPOAP1, TTC9B, TTK, TTYH1, TUBB2A, TUBB2B, TUBB4A, UBASH3B,
UBE2C, UBE2N, UBE2NL, UBE2QL1, UBE2T, UBL4A, UCP2, UNC13C, UNC5D, UNC79, UNCX, UQCRB, UQCRH, UQCRHL, USP44, USP49, USP9Y, UTY, VASH1, VASH2, VAX1, VCAM1, VEPH1, VIP, VIPR1,
VSNL1, VSTM2A, VSTM2B, VSX2, VWC2, WDHD1, WDR76, WDR86, WIPF3, WNT7A, WNT7B, WNT8A, WNT8B, XKR7, XYLT1, YDJC, YPEL1, ZBTB8B, ZDHHC11, ZDHHC11B, ZFP1, ZHX3, ZNF121, ZNF136, ZNF266,
ZNF296, ZNF333, ZNF354C, ZNF367, ZNF467, ZNF486, ZNF506, ZNF561, ZNF562, ZNF582, ZNF585A, ZNF585B, ZNF679, ZNF697, ZNF722, ZNF735, ZNF804A, ZNF804B, ZNF878, ZNF879, ZNF880, ZNRF4, ZPLD1, ZSCAN18, ZSWIM5
